GO term: phosphatidylserine biosynthetic process
Species: Drosophila melanogaster
Database: Gene Ontology annotations
Description: The chemical reactions and pathways resulting in the formation of phosphatidylserines, any of a class of glycerophospholipids in which the phosphatidyl group is esterified to the hydroxyl group of L-serine.
Identifier: GO:0006659
Synonyms: phosphatidylserine anabolism; phosphatidylserine biosynthesis; phosphatidylserine formation; phosphatidylserine synthesis
Parent terms: is a phosphatidylserine metabolic process; is a modified amino acid biosynthetic process; is a glycerophospholipid biosynthetic process
Aspect: biological process
Evidence codes: IEA electronic annotation; IMP mutant phenotype; ISS sequence or structural similarity

Genes annotated directly (1):
- Pss (Phosphatidylserine synthase): involved in, IMP PMID:31869331; IMP PMID:39680501; IEA; ISS
